TG(24:0/20:1(11Z)/20:3n6)
Homo sapiens, Harmonizome dataset HMDB Metabolites of Enzymes

Link: http://www.hmdb.ca/metabolites/HMDB47281
Set type: metabolite
Association: protein-metabolite associations by manual literature curation
Measurement: association by literature curation

Genes (34):
- PNLIPRP2 (pancreatic lipase related protein 2 (gene/pseudogene))
- P4HB (prolyl 4-hydroxylase subunit beta)
- MOGAT2 (monoacylglycerol O-acyltransferase 2)
- MTTP (microsomal triglyceride transfer protein)
- LPL (lipoprotein lipase)
- LIPF (lipase F, gastric type)
- APOB (apolipoprotein B)
- PNPLA4 (patatin like domain 4, phospholipase and triacylglycerol lipase)
- CD36 (CD36 molecule (CD36 blood group))
- APOA1 (apolipoprotein A1)
- CEL (carboxyl ester lipase)
- APOA4 (apolipoprotein A4)
- APOC3 (apolipoprotein C3)
- LIPA (lipase A, lysosomal acid type)
- PNPLA3 (patatin like domain 3, 1-acylglycerol-3-phosphate O-acyltransferase)
- SLC27A1 (solute carrier family 27 member 1)
- MOGAT3 (monoacylglycerol O-acyltransferase 3)
- APOA5 (apolipoprotein A5)
- LIPG (lipase G, endothelial type)
- MGLL (monoglyceride lipase)
- CPT1A (carnitine palmitoyltransferase 1A)
- CETP (cholesteryl ester transfer protein)
- DGAT1 (diacylglycerol O-acyltransferase 1)
- CPT2 (carnitine palmitoyltransferase 2)
- LIPE (lipase E, hormone sensitive type)
- CES1 (carboxylesterase 1)
- DGAT2 (diacylglycerol O-acyltransferase 2)
- PNLIP (pancreatic lipase)
- LIPC (lipase C, hepatic type)
- PLB1 (phospholipase B1)
- APOE (apolipoprotein E)
- PNLIPRP1 (pancreatic lipase related protein 1)
- MOGAT1 (monoacylglycerol O-acyltransferase 1)
- CPT1B (carnitine palmitoyltransferase 1B)
